Gene set: Secretory Epithelial cell - Fallopian Tube
Species: Homo sapiens
Database: Enrichr library HuBMAP ASCTplusB augmented 2022
Set type: marker genes of a cell type
Resource: https://hubmapconsortium.github.io/ccf-asct-reporter/

Genes (102):
- ADAMTS15 (ADAM metallopeptidase with thrombospondin type 1 motif 15)
- KIAA1671 (KIAA1671)
- CD24 (CD24 molecule)
- MGST2 (microsomal glutathione S-transferase 2)
- TPD52 (tumor protein D52)
- GPRC5C (G protein-coupled receptor class C group 5 member C)
- RIPK4 (receptor interacting serine/threonine kinase 4)
- THRB (thyroid hormone receptor beta)
- ALDH1A2 (aldehyde dehydrogenase 1 family member A2)
- TFAP2C (transcription factor AP-2 gamma)
- MEGF6 (multiple EGF like domains 6)
- NFIB (nuclear factor I B)
- EMB (embigin)
- SPINT2 (serine peptidase inhibitor, Kunitz type 2)
- OVGP1 (oviductal glycoprotein 1)
- LBH (LBH regulator of Wnt signaling pathway)
- MOCS1 (molybdenum cofactor synthesis 1)
- ATP6V0E2 (ATPase H+ transporting V0 subunit e2)
- FAM110B (family with sequence similarity 110 member B)
- KAZN (kazrin, periplakin interacting protein)
- LRATD2 (LRAT domain containing 2)
- GALNT3 (polypeptide N-acetylgalactosaminyltransferase 3)
- TINAGL1 (tubulointerstitial nephritis antigen like 1)
- HOMER2 (homer scaffold protein 2)
- ENTREP2 (endosomal transmembrane epsin interactor 2)
- GAD1 (glutamate decarboxylase 1)
- BACE2 (beta-secretase 2)
- DSC2 (desmocollin 2)
- CGNL1 (cingulin like 1)
- RIIAD1 (regulatory subunit of type II PKA R-subunit domain containing 1)
- SEMA3B (semaphorin 3B)
- ARAP2 (ArfGAP with RhoGAP domain, ankyrin repeat and PH domain 2)
- SOX17 (SRY-box transcription factor 17)
- MYO5B (myosin VB)
- PDZK1IP1 (PDZK1 interacting protein 1)
- LAMA5 (laminin subunit alpha 5)
- BEND7 (BEN domain containing 7)
- CDH6 (cadherin 6)
- AFAP1L2 (actin filament associated protein 1 like 2)
- ABLIM1 (actin binding LIM protein 1)
- GCA (grancalcin)
- SHTN1 (shootin 1)
- STOX2 (storkhead box 2)
- ADGRG1 (adhesion G protein-coupled receptor G1)
- TMEM37 (transmembrane protein 37)
- KRT19 (keratin 19)
- MTUS1 (microtubule associated scaffold protein 1)
- RHOD (ras homolog family member D)
- EYA4 (EYA transcriptional coactivator and phosphatase 4)
- MBP (myelin basic protein)
- CADM1 (cell adhesion molecule 1)
- LRRC61 (leucine rich repeat containing 61)
- DCDC2 (doublecortin domain containing 2)
- SACK1H (scaffolding CK1 anchoring protein H)
- CHKB-CPT1B (CHKB-CPT1B readthrough (NMD candidate))
- LGALSL (galectin like)
- SOX9 (SRY-box transcription factor 9)
- CA2 (carbonic anhydrase 2)
- TNIK (TRAF2 and NCK interacting kinase)
- PPP1R14C (protein phosphatase 1 regulatory inhibitor subunit 14C)
- B3GALNT1 (beta-1,3-N-acetylgalactosaminyltransferase 1 (Globoside blood group))
- EFNA1 (ephrin A1)
- DRC11 (dynein regulatory complex subunit 11)
- BMP4 (bone morphogenetic protein 4)
- CELSR2 (cadherin EGF LAG seven-pass G-type receptor 2)
- MAL (mal, T cell differentiation protein (MAL blood group))
- TMEM139 (transmembrane protein 139)
- MSLN (mesothelin)
- F11R (F11 receptor)
- IL22RA1 (interleukin 22 receptor subunit alpha 1)
- ELOVL7 (ELOVL fatty acid elongase 7)
- CLDN1 (claudin 1)
- OCIAD2 (OCIA domain containing 2)
- ABCA3 (ATP binding cassette subfamily A member 3)
- INHBB (inhibin subunit beta B)
- CCNA1 (cyclin A1)
- DNAJC15 (DnaJ heat shock protein family (Hsp40) member C15)
- TMOD1 (tropomodulin 1)
- PAX8 (paired box 8)
- ARHGEF5 (Rho guanine nucleotide exchange factor 5)
- DMRTA1 (DMRT like family A1)
- ITGB8 (integrin subunit beta 8)
- MST1R (macrophage stimulating 1 receptor)
- ZBED2 (zinc finger BED-type containing 2)
- CARD11 (caspase recruitment domain family member 11)
- CELSR1 (cadherin EGF LAG seven-pass G-type receptor 1)
- GALNT14 (polypeptide N-acetylgalactosaminyltransferase 14)
- ADORA1 (adenosine A1 receptor)
- JUP (junction plakoglobin)
- BANK1 (B cell scaffold protein with ankyrin repeats 1)
- ENPP5 (ectonucleotide pyrophosphatase/phosphodiesterase family member 5)
- MAL2 (mal, T cell differentiation protein 2)
- NHS (NHS actin remodeling regulator)
- CCNO (cyclin O)
- DAPK1 (death associated protein kinase 1)
- VANGL2 (VANGL planar cell polarity protein 2)
- C19orf33 (chromosome 19 open reading frame 33)
- VAMP8 (vesicle associated membrane protein 8)
- CA8 (carbonic anhydrase 8 (inactive))
- DOK7 (docking protein 7)
- TRO (trophinin)
- ENPP4 (ectonucleotide pyrophosphatase/phosphodiesterase 4)
